Gene set: Cell Cycle, Mitotic R-HSA-69278
Species: Homo sapiens
Database: Enrichr library Reactome 2022
Set type: genes taking part in a curated pathway
Resource: https://reactome.org/download-data

Genes (523):
AAAS, ABL1, ACTR1A, AHCTF1, AJUBA, AKAP9, AKT1, AKT2, AKT3, ALMS1, ANAPC1, ANAPC10, ANAPC11, ANAPC15, ANAPC16, ANAPC2, ANAPC4, ANAPC5, ANAPC7, ANKLE2, ARPP19, AURKA, AURKB, B9D2, BANF1,
BIRC5, BLZF1, BORA, BTRC, BUB1, BUB1B, BUB3, CABLES1, CC2D1B, CCNA1, CCNA2, CCNB1, CCNB2, CCND1, CCND2, CCND3, CCNE1, CCNE2, CCNH, CCP110, CDC14A, CDC16, CDC20, CDC23, CDC25A,
CDC25B, CDC25C, CDC26, CDC27, CDC45, CDC6, CDC7, CDCA5, CDCA8, CDK1, CDK11A, CDK11B, CDK2, CDK4, CDK5RAP2, CDK6, CDK7, CDKN1A, CDKN1B, CDKN1C, CDKN2A, CDKN2B, CDKN2C, CDKN2D, CDT1,
CENPA, CENPE, CENPF, CENPH, CENPI, CENPK, CENPL, CENPM, CENPN, CENPO, CENPP, CENPQ, CENPS-CORT, CENPT, CENPU, CEP131, CEP135, CEP152, CEP164, CEP192, CEP250, CEP290, CEP41, CEP43, CEP57,
CEP63, CEP70, CEP72, CEP76, CEP78, CETN2, CHMP2A, CHMP2B, CHMP4B, CHMP4C, CHMP6, CHMP7, CKAP5, CKS1B, CLASP1, CLASP2, CLIP1, CNEP1R1, CNTRL, CPAP, CSNK1D, CSNK1E, CSNK2A2, CSNK2B, CTDNEP1,
CUL1, DBF4, DCTN1, DCTN2, DCTN3, DHFR, DNA2, DSN1, DYNC1H1, DYNC1I1, DYNC1I2, DYNC1LI1, DYNC1LI2, DYNLL1, DYNLL2, DYRK1A, E2F1, E2F2, E2F3, E2F4, E2F5, E2F6, EMD, EML4, ENSA,
EP300, ERCC6L, ESCO1, ESCO2, ESPL1, FBXL18, FBXL7, FBXO5, FBXW11, FEN1, FKBPL, FOXM1, FZR1, GINS1, GINS2, GINS3, GINS4, GMNN, GOLGA2, GORASP1, GORASP2, GSK3B, GTSE1, H2AB1, H2AC14,
H2AC19, H2AC20, H2AC4, H2AC6, H2AC7, H2AJ, H2AX, H2AZ1, H2AZ2, H2BC1, H2BC11, H2BC12, H2BC12L, H2BC13, H2BC14, H2BC15, H2BC17, H2BC21, H2BC26, H2BC3, H2BC4, H2BC5, H2BC9, H3-3B, H3-4,
H3C13, H3C7, H4C15, HAUS1, HAUS2, HAUS3, HAUS4, HAUS5, HAUS6, HAUS7, HAUS8, HDAC1, HDAC8, HMMR, HSP90AA1, HSP90AB1, INCENP, IST1, ITGB3BP, JAK2, KANSL1, KIF18A, KIF20A, KIF23, KIF2A,
KIF2B, KIF2C, KMT5A, KNL1, KNTC1, KPNB1, LBR, LCMT1, LEMD2, LEMD3, LIN37, LIN52, LIN54, LIN9, LMNA, LMNB1, LPIN1, LPIN2, LPIN3, LRIG1, LYN, MAD1L1, MAD2L1, MAPK1, MAPK3,
MAPRE1, MASTL, MAU2, MAX, MCM10, MCM3, MCM4, MCM5, MCM6, MCM7, MCM8, MCPH1, MIS12, MNAT1, MYBL2, MYC, MZT1, MZT2A, MZT2B, NCAPD2, NCAPD3, NCAPG, NCAPG2, NCAPH, NCAPH2,
NDC1, NDC80, NDE1, NDEL1, NEDD1, NEK2, NEK6, NEK7, NEK9, NINL, NIPBL, NME7, NUDC, NUF2, NUMA1, NUP107, NUP133, NUP153, NUP155, NUP160, NUP188, NUP205, NUP210, NUP214, NUP35,
NUP37, NUP42, NUP43, NUP50, NUP54, NUP58, NUP62, NUP85, NUP88, NUP93, NUP98, ODF2, OFD1, OPTN, ORC3, ORC4, ORC5, ORC6, PAFAH1B1, PCM1, PCNA, PCNT, PDS5A, PDS5B, PHF8,
PHLDA1, PKMYT1, PLK1, PLK4, PMEPA1, PMF1-BGLAP, POLA1, POLA2, POLD1, POLD2, POLD3, POLD4, POLE, POLE2, POLE3, POLE4, POLR1A, POLR1B, POM121, POM121C, PPME1, PPP1CB, PPP1CC, PPP1R12A, PPP1R12B,
PPP2CA, PPP2CB, PPP2R1A, PPP2R1B, PPP2R2A, PPP2R2D, PPP2R3B, PPP2R5A, PPP2R5B, PPP2R5C, PPP2R5D, PPP2R5E, PRIM1, PRIM2, PRKAR2B, PRKCA, PRKCB, PSMA1, PSMA2, PSMA3, PSMA4, PSMA5, PSMA6, PSMA7, PSMA8,
PSMB1, PSMB10, PSMB11, PSMB2, PSMB3, PSMB4, PSMB5, PSMB6, PSMB7, PSMB8, PSMB9, PSMC1, PSMC2, PSMC3, PSMC4, PSMC5, PSMC6, PSMD10, PSMD11, PSMD12, PSMD13, PSMD14, PSMD2, PSMD3, PSMD4,
PSMD5, PSMD6, PSMD7, PSMD8, PSMD9, PSME1, PSME2, PSME3, PSME4, PSMF1, PTK6, PTTG1, RAB1A, RAB1B, RAB2A, RAB33B, RAB8A, RAD21, RAN, RANBP2, RANGAP1, RB1, RBBP4, RBL1, RBL2,
RBX1, RCC1, RCC2, RFC2, RFC3, RFC4, RFC5, RNASE7, RNF103-CHMP3, RPA3, RPA4, RPS27, RPS27A, RRM2, SDCCAG8, SEC13, SEH1L, SEM1, SET, SFI1, SGO1, SGO2, SIRT2, SKA1, SKA2,
SKP1, SKP2, SLC19A1, SLC25A15, SLC25A2, SMC1A, SMC3, SMC4, SPAST, SPC24, SPC25, SPDL1, SRC, SSNA1, STAG2, SUMO1, TAOK1, TFDP1, TFDP2, TK1, TMPO, TNPO1, TOP2A, TP53, TPR,
TPX2, TUBA1A, TUBA1B, TUBA1C, TUBA3C, TUBA3D, TUBA3E, TUBA4A, TUBA4B, TUBA8, TUBAL3, TUBB, TUBB2A, TUBB2B, TUBB3, TUBB4A, TUBB4B, TUBB6, TUBB8, TUBB8B, TUBG1, TUBG2, TUBGCP2, TUBGCP3, TUBGCP4,
TUBGCP5, TUBGCP6, TYMS, UBA52, UBB, UBC, UBE2C, UBE2D1, UBE2E1, UBE2I, UBE2S, USO1, VPS4A, VRK1, VRK2, WAPL, WEE1, XPO1, YWHAE, YWHAG, ZW10, ZWILCH, ZWINT
